Neoplasm Metastasis
Mus musculus, Rat Genome Database disease ontology annotations

The transfer of a neoplasm from one organ or part of the body to another remote from the primary site.

Identifier: DOID:9000965
Synonyms: Metastases; Metastasis; Neoplasm Metastases
Parent terms: is a Neoplastic Processes
Child terms with annotated genes: Lymphatic Metastasis (160); Liver Metastasis (50); Bone Metastasis (7); Circulating Neoplastic Cells (1); Neoplasm Seeding (1); Neoplasm Micrometastasis (1); lung metastasis (33); brain metastasis (2)
Evidence codes: EXP inferred from experiment; IAGP association of genotype and phenotype; IDA direct assay; IEP expression pattern; IMP mutant phenotype; ISO sequence orthology

Genes annotated directly (380):
- Egf: ISO from CTD PMID:21942447
- Anxa7: ISO PMID:11287641; ISO PMID:15073110
- Sod2: ISO from CTD PMID:12538496
- Tyms: disease progression, ISO PMID:25677447
- Slc7a11: ISO from CTD PMID:19015640
- Hsp90aa1: ISO from CTD PMID:20562527
- S100a4: ISO from CTD PMID:21636539
- Cst3: ISO PMID:12589965
- Ddx3x: ISO PMID:26087195
- Xrcc1 (X-ray repair complementing 1): susceptibility, ISO PMID:16596238
- Id1: ISO from CTD PMID:24910342
- Met: ISO from CTD PMID:20080979 | disease progression, ISO PMID:22704061
- Nectin2: ISO from CTD PMID:29321541
- Dmd (dystrophin, muscular dystrophy): ISO from CTD PMID:24793134
- Ttr: ISO PMID:20957082; ISO PMID:33739034 | treatment, ISO PMID:28730771
- Mthfr: ISO from CTD PMID:17704422
- Hdac3: IMP PMID:24619412; ISO from CTD PMID:34973135
- Mir99b: ISO from CTD PMID:19487542
- Ccl5: treatment, IMP PMID:15692764
- Mir130a (microRNA 130a): ISO from CTD PMID:19487542
- Mylk: ISO from CTD PMID:12970723
- Mmp10: ISO from CTD PMID:22022614
- Srsf5: ISO PMID:23748175
- Ptgis: exacerbates, ISO PMID:22109564
- Rps6ka3: ISO from CTD PMID:21488662
- Pik3ca: ISO from CTD PMID:29106415 | treatment, ISO PMID:23302486
- Kiss1: ISO PMID:16283480
- Nppa: ISO from CTD PMID:18717826
- Ezh2: ISO PMID:20132185; ISO PMID:24097870; ISO PMID:26265454
- Ccne1: ISO PMID:11212263 | disease progression, IDA PMID:17671189
- Zfhx3: exacerbates, ISO PMID:33479213
- Rit1: ameliorates, ISO PMID:30348939
- Eif1ax: ISO from CTD PMID:17085005
- Mmp13: ISO PMID:18709334
- Dhfr (dihydrofolate reductase): ISO from CTD PMID:19159907 | disease progression, ISO PMID:8149482
- Krt20: ISO PMID:10931219
- Epor: ISO from CTD PMID:16699298
- Ywhae (tyrosine 3-monooxygenase/tryptophan 5-monooxygenase activation protein, epsilon polypeptide): ISO from CTD PMID:17085005
- Creb1: ISO from CTD PMID:29179997
- Cfl1: ISO from CTD PMID:20562527
- Gdf15: ISO from CTD PMID:23996089
- Apoe: IMP PMID:22469977
- Ercc1 (excision repair cross-complementing rodent repair deficiency, complementation group 1): ISO from CTD PMID:20801905 | disease progression, ISO PMID:26202595
- Trp53: EXP from CTD PMID:22009531; ISO from GAD PMID:15118671; ISO from CTD PMID:17949449; 1 more
- L1cam: treatment, ISO PMID:22095073; ISO PMID:22307136
- Pde5a: ISO from CTD PMID:12972520
- Acsbg1: ISO PMID:29067245
- Braf: onset, ISO PMID:25623140
- Bsg: ISO from CTD PMID:21956400
- Rhoa: ISO PMID:12808121
- Krt14: ISO PMID:9876218
- Stim1: ameliorates, ISO PMID:28713917; ISO PMID:32165272 | exacerbates, ISO PMID:32483465 | treatment, ISO PMID:27431311
- Mir21a: ISO from CTD PMID:26101800 | ameliorates, ISO PMID:18270520 | treatment, ISO PMID:32736696
- Mir181d: ISO from CTD PMID:19487542
- Trp63: ISO from CTD PMID:15875781
- Sult1e1: ISO PMID:16895976
- Txn1: ISO from CTD PMID:30396169
- Casp3: ISO PMID:18064531
- Epcam: ISO PMID:23390083
- Lect2: ISO from CTD PMID:30453282
- Mmp1b: ISO from CTD PMID:12538496
- Anxa4: ISO from CTD PMID:17085005
- Pebp1: ISO PMID:12813171
- Reck: ISO from CTD PMID:17233834
- Nagk: ISO from CTD PMID:17085005
- Csf1r: ISO from CTD PMID:1390197; ISO PMID:18510570 | exacerbates, IMP PMID:25005824
- Tcf3: disease progression, ISO PMID:26212009
- Tcl1b1: ISO from CTD PMID:20228224
- Txndc5: ISO from CTD PMID:17085005
- Ctu1: ISO from CTD PMID:27811057
- Etv4: ISO from CTD PMID:27869830
- Cdh2: ISO from CTD PMID:23876460
- Il18: ISO PMID:11215816; ISO PMID:12209760; ISO from CTD PMID:12748951; 1 more
- Dab2ip: severity, ISO PMID:26336990
- Kmt2b: ISO PMID:33291558
- Cdkn2a: ISO PMID:18509008
- Ptk2: IMP PMID:16547501; ISO PMID:15930288
- Antxr1: ISO PMID:22085271
- Acod1: ISO PMID:37793345
- Dcn: ISO PMID:18688028
- Ndrg1: ISO from CTD PMID:15867226
- Ccl2: IMP PMID:19629725
- Slc39a4: ISO from CTD PMID:20957146
- Cxcl12: ISO PMID:12761880; ISO from CTD PMID:21312072 | treatment, ISO PMID:26330165
- Cyp19a1: ISO from CTD PMID:28112739
- Arhgdia: ISO from CTD PMID:20562527
- Mir34b: ISO from CTD PMID:19487542
- Chek1: ISO PMID:15448002
- Tgfbr2 (transforming growth factor, beta receptor II): ISO PMID:12808151; ISO from CTD PMID:16489006
- Cav1 (caveolin 1, caveolae protein): IMP PMID:15355971; ISO from CTD PMID:20562527 | treatment, ISO PMID:15334058
- Nme1: ISO from CTD PMID:15928304; ISO PMID:7622307
- Cxcr4: ISO PMID:16322285; ISO PMID:18487224; ISO from CTD PMID:21312072; 1 more | ameliorates, IMP PMID:16230077; ISO PMID:17634424; ISO PMID:25504108; 1 more | disease progression, ISO PMID:24932250 | severity, ISO PMID:26546437
- Nfkbia: ISO PMID:23093296
- Mir34c: ISO from CTD PMID:19487542
- Plau: ISO from CTD PMID:16475674
- Abcb1a: ISO from CTD PMID:12015757
- Atp6v1c1: IMP PMID:24155661
- Slc3a2 (solute carrier family 3 (activators of dibasic and neutral amino acid transport), member 2): ISO PMID:19018776
- Vim: ISO from CTD PMID:17085005 | treatment, ISO PMID:27431311
- Ppia: ISO from CTD PMID:21956400
- Esr1: ISO from CTD PMID:20104649
- Tnfrsf11b: ISO PMID:23167338
- Srsf1: ISO from CTD PMID:17085005
- Nfe2l2: ISO from CTD PMID:32682831
- Adgrb1: ISO PMID:9772287
- Nfkb1: ISO PMID:17974971
- Pml: ISO from CTD PMID:29335545
- Macc1: ISO from CTD PMID:36008464 | treatment, ISO PMID:27431311
- Flt1 (FMS-like tyrosine kinase 1): ISO from CTD PMID:21975929
- Gp1ba: IMP PMID:19727118
- Pxn: ISO from CTD PMID:18492274
- Hpse: ISO from CTD PMID:22240343
- Slc39a6: ISO from CTD PMID:12839489
- Nme2: resistance, ISO PMID:8621239
- Mir30a: ISO from CTD PMID:19487542
- Erbb2: ISO PMID:11238891; ISO from CTD PMID:16984552
- Cdh1 (cadherin 1): ISO from CTD PMID:17520682; ISO PMID:18008331 | treatment, ISO PMID:27431311
- Daxx: ISO PMID:23539629
- Jak2: treatment, ISO PMID:28186964
- Edn1: IDA PMID:12941866
- Sox30: ISO PMID:29739711
- Itgb3: IEP PMID:21107114; ISO PMID:16831169
- Lgals3: ISO from CTD PMID:25882088
- Ctsh: ISO PMID:12589965
- Brd4: ISO PMID:23950209
- Mtdh: ISO from CTD PMID:19111877
- Cd82: ISO PMID:11275982; ISO PMID:12806379; ISO PMID:15592684; 3 more
- Calml3: ISO PMID:29445139 | ameliorates, ISO PMID:29445139
- Mapk3: ISO from CTD PMID:22580338
- Orai1: treatment, ISO PMID:27431311
- Dnmt3b: ISO PMID:22330137
- Srsf6: ISO PMID:23748175
- Chuk: IMP PMID:17377533
- Ccr5 (C-C motif chemokine receptor 5): ISO from CTD PMID:35072892
- Osm: ISO from CTD PMID:21937440
- Dapk1: ISO from CTD PMID:17319784
- Tnf: ISO from CTD PMID:23431386
- Serpinc1 (serine (or cysteine) peptidase inhibitor, clade C (antithrombin), member 1): IMP PMID:16440418 | treatment, ISO PMID:16440418
- Fgf13: ISO from CTD PMID:19917848
- Arid1a: disease progression, IMP PMID:25975202
- Itgb1: ISO from CTD PMID:23562787
- Kdr: ISO PMID:17465216
- Csf3: ISO from CTD PMID:7543699
- F2: ISO PMID:22065054
- Efnb2: ISO PMID:25012246
- Il6: ISO from CTD PMID:21937440 | treatment, ISO PMID:28186964
- Jup: ISO PMID:15619205
- Ednra: IMP PMID:21183790
- Ccl3: IMP PMID:18941229
- Csf1: ISO PMID:18510570
- Ctla4: ISO PMID:18049334 | disease progression, IMP PMID:15701862
- Adora2b: ISO from CTD PMID:27590504
- Mir224: ISO from CTD PMID:19487542; ISO PMID:25919696
- Mir342: ISO from CTD PMID:19487542
- Tpm4: ISO from CTD PMID:17085005
- Ror1: ISO from CTD PMID:28114269
- Ly96: ISO from CTD PMID:22180778
- Mir136: ameliorates, ISO PMID:28656883
- Gpx2: ISO from CTD PMID:23867582
- Cic: ISO from CTD PMID:27869830
- Azin1: ISO PMID:29925690; ISO PMID:30563560
- Ibsp: ISO from CTD PMID:22407340
- Gab2: ISO from CTD PMID:21996746
- Stat5a (signal transducer and activator of transcription 5A): disease progression, ISO PMID:23660011
- Csta2 (cystatin A family member 2): ISO from CTD PMID:20461718
- Pcna: ISO PMID:9143022
- Epo: ISO from CTD PMID:16699298
- Ctsd: ISO PMID:10562684
- Six1 (sine oculis-related homeobox 1): ISO PMID:23435380
- Kdm6a (lysine (K)-specific demethylase 6A): disease progression, ISO PMID:33291558
- Habp2: treatment, ISO PMID:22715430
- Serpinb5 (serine (or cysteine) peptidase inhibitor, clade B, member 5): ISO from CTD PMID:19514085
- Erbb3: ISO PMID:17634423; ISO PMID:18559590; ISO from CTD PMID:28114269 | disease progression, ISO PMID:26254096
- Anxa1: IMP PMID:20308542; IMP PMID:20821804; ISO from CTD PMID:20308542; 1 more | treatment, ISO PMID:20821804
- Ogn: ISO from CTD PMID:17085005
- Cab39: ISO PMID:28605041
- Timp2: ISO PMID:17505812
- Mapk1: ISO from CTD PMID:22580338 | treatment, IDA PMID:22139534
- Serpina1a: IEP PMID:18218118
- Ace: ISO from CTD PMID:18059164
- Ccnd2: ISO PMID:15131050
- Muc1: ISO PMID:12941828; ISO PMID:16707592 | disease progression, ISO PMID:10390012
- Prox1 (prospero homeobox 1): ISO from CTD PMID:17415710
- Il10: ISO PMID:16035616
- E2f8: ISO from CTD PMID:27683099
- Mmp24: ISO from CTD PMID:27869830
- Egfr: ISO from CTD PMID:17369752
- Rac1: ISO from CTD PMID:18506888
- Sncg: ISO PMID:16140929; ISO PMID:16821081
- Plaur: IMP PMID:22577342; ISO from CTD PMID:15659795
- Fas: IEP PMID:17918178; ISO PMID:17352235
- Ctsb: ISO PMID:12589965
- Cldn7: ISO PMID:23390083
- Mir125a: ISO from CTD PMID:19487542
- Eef2: ISO from CTD PMID:20562527
- Cd86: ISO PMID:18360875
- Fadd: ISO from CTD PMID:16450001
- Ikzf1: ISO PMID:31320627
- Mst1: ISO from CTD PMID:28114269
- Ramp2: IMP PMID:31754214
- Malat1: ISO from CTD PMID:24244343
- Ndc80: disease progression, ISO PMID:31173190
- Smo: ISO PMID:23098507
- Pms2: ISO from CTD PMID:17717427
- Eif4a2: ISO from CTD PMID:17085005
- Ccnd1: ISO PMID:18715616 | treatment, ISO PMID:27431311
- Mir19a: ISO from CTD PMID:19487542
- Ctnnb1: ISO PMID:18008331; ISO from CTD PMID:29106415
- Nos3: ISO PMID:14672505 | susceptibility, ISO PMID:12445681; ISO PMID:14623178
- Ahr: ISO from CTD PMID:21948867
- Ncoa1: ISO from CTD PMID:21080969
- Cga: ISO PMID:6768680
- Ccl20: ISO from CTD PMID:30603057
- Tnfaip8: ISO from CTD PMID:21969086
- Stat1: ISO from CTD PMID:29147627
- Icam1: ISO PMID:10465581; ISO PMID:12923961
- Abcc4: ISO from CTD PMID:17003774
- Med28: ISO from CTD PMID:21942447
- Mir155: ISO from CTD PMID:19487542; ISO PMID:27856635
- Tfpi2: ISO from CTD PMID:17372906 | disease progression, ISO PMID:25009298
- Spa17: ISO PMID:19744347
- Bax: ISO PMID:17288732
- Agtr1a: ISO from CTD PMID:18059164
- Bcl2: ISO PMID:12810203; ISO PMID:16826579
- Axl: ISO from CTD PMID:26206560
- Clu: ISO PMID:20307318
- Nsun6: ISO from CTD PMID:28114269
- Tgif1: ISO from CTD PMID:29746904
- Elp3 (elongator acetyltransferase complex subunit 3): ISO from CTD PMID:27811057
- Vegfa: ISO from CTD PMID:15659795; ISO PMID:19064974
- Snai2: ISO from CTD PMID:22580338
- Rb1: ISO from CTD PMID:27137931
- Tbcb: ISO from CTD PMID:17085005
- Igf1r: ISO PMID:16575403
- Sox9 (SRY (sex determining region Y)-box 9): ISO from CTD PMID:32682831
- Lamc2: ISO PMID:25591736
- Ptgs2: IMP PMID:21238650; ISO from CTD PMID:16489006; ISO PMID:18398660; 3 more
- Dio3: ISO from CTD PMID:26825960
- Yap1: ISO from CTD PMID:28114269
- Mtor (mechanistic target of rapamycin kinase): ISO PMID:23149918
- Pdgfb: ISO PMID:16596190
- Ddr1: severity, ISO PMID:28743276; ISO PMID:29039472
- Vcam1: ISO PMID:12923961
- Cat: ISO from CTD PMID:12538496
- Myc: ISO from CTD PMID:22321834
- Angptl4: ISO from CTD PMID:17130448
- Brms1: ISO from CTD PMID:27501413
- Cbx5: ISO PMID:22900142
- Ezr: ISO from CTD PMID:27137931
- Acvr2a: exacerbates, ISO PMID:30310521
- Mir181c: ISO from CTD PMID:19487542
- Msh2: ISO PMID:17390069
- Cxcr3 (C-X-C motif chemokine receptor 3): IMP PMID:16885372
- Mir130b: ISO from CTD PMID:19487542
- Fscn1: ISO PMID:15626919
- Muc6: disease progression, ISO PMID:18410610
- Sirt1: ISO from CTD PMID:27793039
- Clic1: ISO from CTD PMID:20562527
- Fasl: ISO PMID:17352235
- Cd44: ISO PMID:17991717; ISO PMID:18026989; ISO from CTD PMID:23098472
- Rad52 (RAD52 homolog, DNA repair protein): susceptibility, ISO PMID:29245274
- Agtr2: ISO from CTD PMID:18059164
- Gpi1: IMP PMID:20978190
- Cap1: ISO PMID:19188911
- Kif2c: disease progression, ISO PMID:18506187
- Fn1: treatment, ISO PMID:27431311
- Fgfr1: IMP PMID:23576558
- Mir18b: ISO from CTD PMID:19487542
- Akt2: ISO PMID:19491266
- Tymp: ISO from CTD PMID:11103787; ISO PMID:18441329
- Ercc4: ISO from CTD PMID:20372803
- Slc7a5: ISO PMID:19018776
- Prss8: ISO PMID:12518323
- Igf1: ISO from CTD PMID:18398872; ISO PMID:19375852; ISO PMID:23197685
- Tlr4: ISO from CTD PMID:22180778
- Olig2: ISO PMID:27340107
- Akirin2: ISO PMID:18460465
- Prnp: ISO from CTD PMID:17387271
- Mmp9: IEP PMID:21859454; IMP PMID:18676849; ISO PMID:12173379; 5 more | disease progression, ISO PMID:17378244 | severity, ISO PMID:26546437
- Vdr: ISO PMID:9613456
- Ehmt2: ISO from CTD PMID:20940408; ISO PMID:20940408
- Havcr2: disease progression, ISO PMID:22472081
- Kras: IEP PMID:3552201; ISO from CTD PMID:8635384 | disease progression, ISO PMID:29032374 | treatment, ISO PMID:26210240; ISO PMID:27264476; ISO PMID:27431311
- Mir221: ISO from CTD PMID:19487542
- Zfp382 (zinc finger protein 382): disease progression, ISO PMID:25009298
- Dpyd: ISO from CTD PMID:17611699 | treatment, ISO PMID:11383214
- Enpp2: ISO from CTD PMID:26037280
- Ppara: ISO from CTD PMID:34380243
- Gjb1: ISO from CTD PMID:17978847
- Mlh1: ISO from CTD PMID:17717427
- Dek: ISO from CTD PMID:27811057
- Plod2: ameliorates, ISO PMID:29072684
- Tnfsf10: ISO from CTD PMID:21209944
- Pdgfrb: ISO PMID:14593398; ISO PMID:15994946
- E2f1: severity, ISO PMID:29039472
- Cd274: disease progression, ISO PMID:23340297
- Mir494: ISO PMID:30314946; ISO PMID:35117781
- Mir106a: ISO from CTD PMID:19487542
- Igf2: IEP PMID:21859454
- Erp29: ISO from CTD PMID:17085005
- Mir205 (microRNA 205): ISO from CTD PMID:19487542
- Alox5: ISO from CTD PMID:20061081
- Mir100: ISO from CTD PMID:19487542
- Mir370: ISO from CTD PMID:19487542
- Mir222: ISO from CTD PMID:19487542
- Sp1 (trans-acting transcription factor 1): ISO from CTD PMID:12538496
- Cdkl2: ISO from CTD PMID:25333262
- Bmp7: ISO PMID:12539225 | disease progression, ISO PMID:17895257
- Timp1: ISO PMID:17407159
- Smad4: disease progression, ISO PMID:10340381
- Cdkn1a: ISO PMID:9194578
- Lef1: ISO PMID:27067790; ISO from CTD PMID:27811057
- Srebf2 (sterol regulatory element binding factor 2): ISO from CTD PMID:30394316
- Llgl2: ISO from CTD PMID:28114269
- Muc5ac: ISO PMID:16124042
- Cbx4: ISO PMID:24838576
- Gpcpd1: ISO from CTD PMID:25482527
- Amigo2: IMP PMID:28272394
- Muc4: ISO PMID:10918186
- St14: ISO PMID:17456594; ISO PMID:18813126
- Uchl3 (ubiquitin carboxyl-terminal esterase L3 (ubiquitin thiolesterase)): ISO from CTD PMID:17085005
- Serpinf1: ISO PMID:15313905
- Tnc (tenascin C): ISO PMID:16928692
- Ptch1: ISO PMID:20230186
- Tnfrsf11a: ISO PMID:16752412
- Hrh2: ISO from CTD PMID:6224980
- Cx3cr1: susceptibility, ISO PMID:16627550
- Il2: ISO from CTD PMID:17105418 | treatment, ISO PMID:8610104; ISO PMID:8642346; ISO PMID:9362156
- Lcn2: ISO from CTD PMID:24570342
- Xpc: ISO from CTD PMID:27777383
- Map2k4: disease progression, ISO PMID:22165133
- Twist1: ISO from CTD PMID:19806464
- Mki67 (antigen identified by monoclonal antibody Ki 67): ISO PMID:20388395
- Pik3r3: ISO PMID:24837077
- Pik3c2b: ISO from CTD PMID:21986133
- Ddr2: ameliorates, IAGP PMID:24293323
- Alk: ISO from CTD PMID:22986231
- Hgf: IEP PMID:16459153; ISO PMID:10688652; ISO PMID:11893931; 1 more
- Spp1: IDA PMID:16474180; ISO from CTD PMID:22407340
- Mir193a: exacerbates, ISO PMID:24469061; ISO PMID:25232258; ISO PMID:30685413
- Cacybp: ISO PMID:18765951
- Tgfb1: ISO from CTD PMID:23146760
- Stat3: ISO PMID:12131365; ISO PMID:17382154; ISO from CTD PMID:21937440 | treatment, ISO PMID:16540670
- Mir503: ISO from CTD PMID:19487542
- Pten: IAGP PMID:18381417; ISO from CTD PMID:10978354
- Eef1b2: ISO from CTD PMID:17085005
- Mmp3: ISO PMID:16158251
- Bmp6: severity, ISO PMID:16166304
- Tgfbr1: ISO PMID:12808151
- Rhoc: ISO PMID:12808121; ISO from CTD PMID:18230616
- Src (src proto-oncogene, non-receptor tyrosine kinase): IDA PMID:15486073; ISO PMID:7687314
- Mir20b: ISO from CTD PMID:19487542
- Mir148b: ISO from CTD PMID:19487542
- Nos2 (nitric oxide synthase 2, inducible): IMP PMID:12660813; ISO PMID:15222037 | disease progression, ISO PMID:14991947
- Mir152: ISO PMID:23574937
- Rxra: ISO PMID:15318950
- Erbb4: disease progression, ISO PMID:26254096
- Ctu2 (cytosolic thiouridylase subunit 2): ISO from CTD PMID:27811057
- Slco1b2: ISO PMID:16895976
- Ccn4: ISO from CTD PMID:30723155
- Snai1: ISO from CTD PMID:22580338
- Mmp2: ISO PMID:12173379; ISO PMID:16158251; ISO from CTD PMID:16475674; 1 more | disease progression, ISO PMID:12173379
- Srsf2: severity, ISO PMID:29278882
- Mir335: ISO PMID:21822301
- Ackr3: ISO from CTD PMID:22180778
- Mapk9 (mitogen-activated protein kinase 9): ISO from CTD PMID:21779479; ISO PMID:25205654
- Wfdc18: ISO PMID:3136918
- Mir96: ISO from CTD PMID:19487542
- Hspa1a: ISO from CTD PMID:26984758
- Mir99a: ISO from CTD PMID:19487542
- Eml4: ISO from CTD PMID:22986231
- Ccna2: ISO PMID:14696091
- Vip: ISO from CTD PMID:19189304
- Mir31: ISO from CTD PMID:19487542 | disease progression, ISO PMID:26497852 | treatment, ISO PMID:27174918; ISO PMID:30108104
- Kmt2d: disease progression, ISO PMID:27875625
- Ftl1: ISO from CTD PMID:17085005
- Tet2 (tet methylcytosine dioxygenase 2): ISO PMID:33552282
- Mir30e: ISO from CTD PMID:19487542
- Mir532 (microRNA 532): ISO from CTD PMID:19487542
- Mir346: ISO from CTD PMID:27501413

Shown not to apply (1):
- Tyr (tyrosinase): no association, ISO PMID:11092039

Further genes annotated to more specific terms (132):
Abca13, Ackr1, Adam28, Aicda, Alox12, Aqp3, Arhgap5, Arid2, Asxl1, Azgp1, Bag1, Bambi, Barhl2, Bik, Birc5, Brd7, Brip1, Btk, Ca12, Ca9, Casp9, Cbl, Cblb, Ccng1, Ccnh,
Cd40, Cdkn1b, Chd4, Cldn1, Clptm1l, Col10a1, Comt, Crp, Ctnna1, Cttn, Cxcl10, Cxcl15, Cycs, Dock6, Ebag9, Enpp1, Epha2, Errfi1, Fasn, Fbxw7, Fgf1, Fgfr2, Flt3, Fosl2, Foxa1,
Foxp1, Gpc3, Gpx3, Grik2, Hilpda, Hmbs, Hmgb1, Ier2, Il13, Ing4, Iqsec1, Itgav, Kcnj12, Klf7, Lrrc59, Macir, Map2k7, Map3k1, Map3k8, Mir141, Mir187, Mir196a-2, Mir200b, Mir200c, Mir223,
Mir34a, Mir423, Mir744, Mpl, Msln, Mta1, Muc3a, Ncam1, Nf2, Nras, Ntrk3, Ogg1, Pagr1a, Pcdh1, Pdgfa, Pdgfd, Pdpk1, Pdpn, Pik3cb, Pip5k1a, Pmp22, Pou5f1, Pparg, Prex1, Ptger2,
Ptpn13, Ptprb, Rassf2, Rbm10, Rela, Ret, Rictor, Rnf43, Rptor, Runx1, Serpina10, Sf3b4, Sfn, Skp2, Slit2, Socs2, Socs3, Sox2, Stk11, Syt13, Tert, Tes, Timp3, Timp4, Top2a,
Trmt11, Trp53bp1, Tsc2, Tshr, Vegfc, Vegfd, Wrap53
